Gene list: natalizumab
Species: Homo sapiens
Database: Harmonizome dataset GeneRIF Biological Term Annotations
Set type: biological term
Association: gene-biological term associations from literature-supported statements describing functions of genes
Measurement: association by literature curation

Genes (11):
- AHSG (alpha 2-HS glycoprotein)
- AKT1 (AKT serine/threonine kinase 1)
- APP (amyloid beta precursor protein)
- CCR5 (C-C motif chemokine receptor 5)
- CD19 (CD19 molecule)
- CD34 (CD34 molecule)
- CD4 (CD4 molecule)
- FOXP3 (forkhead box P3)
- ITGA4 (integrin subunit alpha 4)
- STAT3 (signal transducer and activator of transcription 3)
- TBX21 (T-box transcription factor 21)
